Organism: Homo sapiens
Source: Harmonizome dataset HMDB Metabolites of Enzymes
Set type: metabolite
Association: protein-metabolite associations by manual literature curation
Measurement: association by literature curation

Genes (34):
- APOA1 (apolipoprotein A1)
- APOA4 (apolipoprotein A4)
- APOA5 (apolipoprotein A5)
- APOB (apolipoprotein B)
- APOC3 (apolipoprotein C3)
- APOE (apolipoprotein E)
- CD36 (CD36 molecule (CD36 blood group))
- CEL (carboxyl ester lipase)
- CES1 (carboxylesterase 1)
- CETP (cholesteryl ester transfer protein)
- CPT1A (carnitine palmitoyltransferase 1A)
- CPT1B (carnitine palmitoyltransferase 1B)
- CPT2 (carnitine palmitoyltransferase 2)
- DGAT1 (diacylglycerol O-acyltransferase 1)
- DGAT2 (diacylglycerol O-acyltransferase 2)
- LIPA (lipase A, lysosomal acid type)
- LIPC (lipase C, hepatic type)
- LIPE (lipase E, hormone sensitive type)
- LIPF (lipase F, gastric type)
- LIPG (lipase G, endothelial type)
- LPL (lipoprotein lipase)
- MGLL (monoglyceride lipase)
- MOGAT1 (monoacylglycerol O-acyltransferase 1)
- MOGAT2 (monoacylglycerol O-acyltransferase 2)
- MOGAT3 (monoacylglycerol O-acyltransferase 3)
- MTTP (microsomal triglyceride transfer protein)
- P4HB (prolyl 4-hydroxylase subunit beta)
- PLB1 (phospholipase B1)
- PNLIP (pancreatic lipase)
- PNLIPRP1 (pancreatic lipase related protein 1)
- PNLIPRP2 (pancreatic lipase related protein 2 (gene/pseudogene))
- PNPLA3 (patatin like domain 3, 1-acylglycerol-3-phosphate O-acyltransferase)
- PNPLA4 (patatin like domain 4, phospholipase and triacylglycerol lipase)
- SLC27A1 (solute carrier family 27 member 1)

Gene set: TG(20:1(11Z)/20:3n6/18:2(9Z,12Z))
Link: http://www.hmdb.ca/metabolites/HMDB50646
